Organism: Homo sapiens
Source: Enrichr library GlyGen Glycosylated Proteins 2022
Set type: proteins carrying a glycan
Resource: https://www.glygen.org/

Genes (23):
AFP AHSG APCS CGA CP F2 FGA FGB FGG FN1 ITGA5 ITGB1 JCHAIN KLK3 LHB LTF PLG SERPINA1 SERPINA3 SHBG SPP1 TF VTN

Gene set: G84467IZ
